MIAPACA2 PANCREAS TenPx10
Homo sapiens, Enrichr library CCLE Proteomics 2020

Set type: proteins with high abundance in a cell line or tissue by mass spectrometry
Resource: https://portals.broadinstitute.org/ccle

Genes (683):
AAAS, AATF, ABCA7, ABCB10, ABT1, ACAD11, ACAD9, ACE, ACSF3, ADARB1, ADNP2, AFF4, AFG1L, AFG3L2, AGPAT2, AHCTF1, AIFM1, AKAP17A, ALDH7A1, ALYREF, ANKRD50, ANTXR2, AP2A2, AP2M1, APC2,
APOBEC3A, APOBEC3C, AQR, ARF6, ARID4A, ARLN, ARMCX2, ATMIN, ATP2B4, ATP5MG, ATP5MJ, ATP5MK, ATP5PB, ATP5PO, ATP8B3, ATRX, B3GALNT2, B3GNT1, BAK1, BANP, BAZ1B, BBS7, BCKDK, BCL2L2, BCLAF1,
BCORL1, BMAL2, BMS1, BOP1, BPTF, BRD4, BRIX1, BTG3, BYSL, C5orf24, CABIN1, CACTIN, CADM3, CAMLG, CARD19, CCAR1, CCDC137, CCDC71L, CCDC88C, CCNH, CCNK, CCNL1, CCNQ, CD14, CD44,
CD99, CDC42SE2, CDC5L, CDC73, CDH5, CDK11B, CDK12, CDK13, CDK7, CDS2, CDYL, CEBPZ, CEND1, CENPC, CENPI, CENPL, CENPN, CENPU, CENPW, CEP290, CHD1, CHD2, CHD4, CHERP, CHIC2,
CHTOP, CLDN11, CLK1, CLK2, CNTNAP1, COL5A2, COP1, COQ10A, COQ10B, COQ5, COQ6, COQ8A, COX15, COX7B, CPSF1, CPSF2, CPSF3, CPSF4, CRAT, CRNKL1, CSNK1G2, CSNK2A2, CSTF3, CTNNBL1, CTR9,
CXXC1, CYB5B, CYP2U1, DBP, DCAF13, DDX10, DDX18, DDX21, DDX23, DDX27, DDX31, DDX39B, DDX41, DDX46, DDX47, DDX49, DDX50, DDX51, DDX52, DDX54, DEDD, DEK, DGCR6, DHX15, DHX33,
DHX37, DHX8, DHX9, DIMT1, DISC1, DKC1, DNAJC30, DNTTIP1, DNTTIP2, DOCK11, DPYD, DROSHA, DYNLL1, DZIP3, EBNA1BP2, EFHC1, EFTUD2, EHMT2, EIF4A3, ELAVL1, ELOVL5, ENDOG, ENOX1, EPHA4, EPHA5,
EPHA6, EPHB6, ERCC2, ERCC3, ERCC6, ERH, ERMP1, ESF1, EXOSC10, EXOSC3, EXOSC5, EXOSC7, EXOSC9, FAF2, FAIM, FAM8A1, FAN1, FANCB, FARS2, FBL, FBXO11, FCF1, FCGRT, FGF2, FGL2,
FITM2, FKBP8, FLVCR1, FMNL2, FPR2, FSAF1, FYTTD1, GAR1, GATAD1, GET1, GLE1, GNAI3, GNL2, GNL3, GNL3L, GPATCH8, GSTT2, GTF2H1, GTF2H3, GTF2H4, GTF3C1, GTF3C2, GTF3C3, GTF3C5, GTPBP4,
GTPBP6, H2AX, H2BC1, H2BC11, H2BC14, H3C1, H4C1, HBEGF, HCFC1, HDAC1, HEATR1, HFE, HIRA, HMGN2, HMGN4, HNRNPC, HNRNPL, HNRNPU, HOXB8, HP1BP3, HSD17B7, HYAL2, ICE2, IFI44L, IGFBP6,
IL27RA, ILF2, ILF3, IMP3, IMP4, INO80, INTS1, INTS10, INTS11, INTS15, INTS2, INTS4, INTS5, INTS6, INTS8, IQCB1, JADE1, JADE2, JAK3, JAM3, KANSL3, KAT14, KAT2A, KAT5, KAT7,
KAT8, KCTD18, KDM1A, KIF14, KIF20A, KMT2A, KMT2B, KRI1, KSR2, L3MBTL2, L3MBTL3, LAS1L, LDHD, LENG8, LIG3, LIPA, LMBR1, LMNB1, LYAR, LZTS2, MACROH2A1, MAD2L1BP, MAD2L2, MAGOHB, MAN1C1,
MAP3K11, MARCHF5, MATR3, MAU2, MBD1, MBD4, MBLAC2, MCM3AP, MDN1, ME2, MECP2, MED14, MED16, MED17, MED18, MED21, MED23, MED24, MED7, MEN1, METTL8, MLF2, MPHOSPH8, MRM3, MRPL10,
MRPL20, MRPL28, MRPL34, MRPL37, MRPL4, MRPS30, MRTO4, MT-ATP6, MT-ND5, MT1L, MTA1, MTA3, MTERF3, MTREX, MTRF1, MYBBP1A, MYO3B, MYZAP, NAT10, NCBP1, NCBP3, NDC1, NDUFAF7, NDUFB2, NF2,
NFAT5, NFIC, NGDN, NIFK, NIP7, NIPBL, NKAP, NKRF, NKTR, NOC2L, NOC3L, NOC4L, NOL10, NOL11, NOL6, NOL7, NOL8, NOL9, NOM1, NOP10, NOP14, NOP16, NOP2, NOP56, NOP58,
NOVA1, NPHP4, NRM, NRSN2, NSA2, NSD1, NUDT7, NUMBL, NUP107, NUP133, NUP155, NUP160, NUP188, NUP205, NUP85, NUP93, NUP98, NVL, NXF1, NXT1, OPA3, PABPN1, PAK1IP1, PALD1, PALM,
PAOX, PARL, PAXIP1, PCID2, PDCD11, PDIA5, PDZK1IP1, PELP1, PES1, PGBD3, PHB2, PHF1, PHF2, PHF3, PHIP, PIEZO1, PINX1, PIP5K1C, PITRM1, PLD2, PLPP1, PLRG1, PLXNA4, PNO1, PNPLA6,
PODXL, POGZ, POLR1A, POLR1B, POLR1E, POLR1G, POLR2A, POLR2B, POLR2F, POM121C, PORCN, PPAN, PPIG, PPP1R9B, PRAF2, PRP4K, PRPF3, PRPF31, PRPF38B, PRPF40A, PRPF6, PRPF8, PSAPL1, PSD3, PTBP1,
PTCD2, PTPRA, PWP2, RAB27B, RAP2B, RBBP6, RBM10, RBM22, RBM25, RBM27, RBM28, RBM34, RBM39, RBM42, RBM45, RBMX, RBMXL3, RCL1, RCOR1, REXO4, RFT1, RFX1, RIOX1, RNPC3, RNPS1,
RPF2, RPL7L1, RPS19BP1, RRN3, RRP1, RRP12, RRP1B, RRP36, RRP7A, RRP9, RSL1D1, RSL24D1, RSPRY1, RTN1, RUBCNL, SAP30L, SCAF1, SCNN1A, SCO1, SDHC, SELENON, SENP3, SENP5, SETD1A, SETDB1,
SF3A1, SF3A2, SF3A3, SF3B1, SF3B3, SF3B6, SIN3A, SIN3B, SKI, SLC16A1, SLC25A32, SLC25A35, SLC29A1, SLC39A10, SLC47A1, SLC4A11, SLC4A7, SLCO4A1, SLTM, SMARCA1, SMARCA5, SMCHD1, SMPD4, SMU1, SNIP1,
SNRNP200, SNRNP48, SNRNP70, SNRPA, SNRPA1, SNRPB, SNRPB2, SNRPC, SNRPD1, SNRPD2, SNRPD3, SNRPE, SON, SPAG17, SPCS1, SPEN, SPG7, SPRY4, SPTY2D1, SRD5A1, SREK1, SRP14, SRRM2, SRSF4, SRSF5,
STAG2, STMN3, STX10, STX4, STXBP3, STYXL2, SUGP2, SUPT20H, SURF6, SUV39H1, SUV39H2, SYMPK, SYNCRIP, TADA1, TADA2B, TAF1, TAF1A, TAF1B, TAF2, TAF5, TAF5L, TAF6, TAF6L, TASOR, TASOR2,
TBL3, TBP, TCEA2, TCOF1, TCTN3, TENT2, TENT4B, TERF2, TESK1, TEX10, TFAP2A, TFB2M, TFPI, THAP12, THOC1, THOC2, THOC5, THOC6, THRAP3, TIMM21, TK2, TM6SF1, TMC7, TMEM106C, TMEM161A,
TMEM177, TMEM201, TMEM209, TNFRSF1A, TNFRSF6B, TOMM5, TOMM7, TOP1, TOP1MT, TP53BP1, TPRA1, TRA2A, TRERF1, TRMT1L, TRPC1, TSPAN10, TTF1, U2AF2, U2SURP, UBIAD1, UBR5, UNG, URB1, URB2, USP34,
USP36, USP39, UTP11, UTP14A, UTP15, UTP18, UTP20, UTP25, UTP3, UTP4, UTP6, VIRMA, WDR18, WDR3, WDR33, WDR36, WDR43, WDR46, WDR75, WDR82, WRAP53, XAB2, XRN2, YARS2, YEATS2,
YIF1A, ZBTB11, ZBTB35, ZBTB38, ZBTB40, ZBTB41, ZBTB7A, ZC3H13, ZCCHC7, ZCCHC9, ZDHHC14, ZFC3H1, ZFR, ZFX, ZMYM2, ZMYM3, ZMYM4, ZMYND11, ZNF12, ZNF148, ZNF217, ZNF274, ZNF280C, ZNF324, ZNF346,
ZNF629, ZNF638, ZNF644, ZNF687, ZNF768, ZNF787, ZNF865, ZRSR2
